Gene set: Abnormality of homocysteine metabolism (HP:0010919)
Species: Homo sapiens
Database: Enrichr library Human Phenotype Ontology
Set type: genes associated with a phenotype
Resource: http://www.human-phenotype-ontology.org/

Genes (9):
- ABCD4 (ATP binding cassette subfamily D member 4)
- MTHFR (methylenetetrahydrofolate reductase)
- MTRR (5-methyltetrahydrofolate-homocysteine methyltransferase reductase)
- MTR (5-methyltetrahydrofolate-homocysteine methyltransferase)
- HCFC1 (host cell factor C1)
- CBS (cystathionine beta-synthase)
- MMADHC (metabolism of cobalamin associated D)
- MMACHC (metabolism of cobalamin associated C)
- LMBRD1 (LMBR1 domain containing 1)
